Disease: communicating hydrocephalus
Species: Mus musculus
Database: Alliance of Genome Resources disease annotations
Description: A hydrocephalus characterized by cerebrospinal fluid flow without obstruction in the ventricular system.
Identifier: DOID:1573
Parent terms: is a hydrocephalus
Child terms with annotated genes: congenital hydrocephalus 4 (1); normal pressure hydrocephalus (4)
Evidence codes: IEA electronic annotation

Associated genes (1):
- Tmem67 (transmembrane protein 67): implicated via orthology, IEA based on Tmem67 (Rno)

Further genes annotated to more specific terms (5):
- Ak9 (adenylate kinase 9)
- Cfap43 (cilia and flagella associated protein 43)
- Cwh43 (cell wall biogenesis 43 C-terminal homolog)
- p23-ST1
- Trim71 (tripartite motif-containing 71)
